Golgi-associated vesicle
Xenopus laevis, Gene Ontology annotations

Any vesicle associated with the Golgi complex and involved in mediating transport within the Golgi or between the Golgi and other parts of the cell.

Identifier: GO:0005798
Parent terms: is a cytoplasmic vesicle
Child terms with annotated genes: COPI-coated vesicle (22); trans-Golgi network transport vesicle (19); Golgi-associated vesicle membrane (40)
Aspect: cellular component
Evidence codes: IEA electronic annotation; ISS sequence or structural similarity

Genes annotated directly (3):
- adam10.S (ADAM metallopeptidase domain 10 S homeolog): located in, ISS
- app.L (amyloid beta precursor protein L homeolog): located in, IEA
- app.S (amyloid beta precursor protein S homeolog): located in, IEA

Further genes annotated to more specific terms (41):
ap1g2.S, cltc.L, pafah1b1.S, ap1s1.L, kdelr1.S, cltcl1.S, clta.S, kdelr3.S, tmed7.S, cope.S, ap1s2.L, cltb.L, arcn1.L, copg2.S, copz1.L, ap1g2.L, copb1.S, copb2.L, cope.L, kdelr2.L, copz1.S, ap1s3.L, cltc.S, cltcl1.L, kdelr3.L,
ap1g1.L, copg1.L, copb1.L, ap1s3.S, ap1s2.S, copg1.S, spg21.S, copb2.S, copa.S, ap1s1.S, tmed7.L, rassf10.S, clta.L, copa.L, kdelr1.L, cltb.S
